# lipoxin biosynthesis

Organism: Homo sapiens
Source: Biocyc, Enrichment Map gene sets

Genes (5):
- ALOX12 (arachidonate 12-lipoxygenase, 12S type)
- ALOX15 (arachidonate 15-lipoxygenase)
- ALOX15B (arachidonate 15-lipoxygenase type B)
- ALOX5 (arachidonate 5-lipoxygenase)
- GPX4 (glutathione peroxidase 4)

Identifier: PWY66-392
